Organism: Homo sapiens
Source: miEAA, miRTarBase mature

microRNAs (68):
- hsa-miR-106a-5p
- hsa-miR-106b-5p
- hsa-miR-1205
- hsa-miR-1249-5p
- hsa-miR-125a-3p
- hsa-miR-1295b-3p
- hsa-miR-17-5p
- hsa-miR-20a-5p
- hsa-miR-20b-5p
- hsa-miR-221-5p
- hsa-miR-2682-3p
- hsa-miR-302a-3p
- hsa-miR-302a-5p
- hsa-miR-302b-3p
- hsa-miR-302c-3p
- hsa-miR-302d-3p
- hsa-miR-302e
- hsa-miR-3130-3p
- hsa-miR-3186-5p
- hsa-miR-3609
- hsa-miR-3665
- hsa-miR-372-3p
- hsa-miR-373-3p
- hsa-miR-4252
- hsa-miR-4438
- hsa-miR-4663
- hsa-miR-4691-5p
- hsa-miR-4731-5p
- hsa-miR-4747-5p
- hsa-miR-4757-5p
- hsa-miR-4779
- hsa-miR-4796-3p
- hsa-miR-498-5p
- hsa-miR-500a-3p
- hsa-miR-5089-5p
- hsa-miR-512-3p
- hsa-miR-5186
- hsa-miR-5196-5p
- hsa-miR-519d-3p
- hsa-miR-520a-3p
- hsa-miR-520b-3p
- hsa-miR-520c-3p
- hsa-miR-520d-3p
- hsa-miR-520e-3p
- hsa-miR-526b-3p
- hsa-miR-548ah-5p
- hsa-miR-5589-5p
- hsa-miR-596
- hsa-miR-619-5p
- hsa-miR-6504-3p
- hsa-miR-6506-5p
- hsa-miR-657
- hsa-miR-6744-3p
- hsa-miR-6778-3p
- hsa-miR-6781-3p
- hsa-miR-6792-3p
- hsa-miR-6797-5p
- hsa-miR-6804-3p
- hsa-miR-6807-5p
- hsa-miR-6815-3p
- hsa-miR-6878-3p
- hsa-miR-7151-3p
- hsa-miR-7160-5p
- hsa-miR-759
- hsa-miR-8073
- hsa-miR-8077
- hsa-miR-93-5p
- hsa-miR-9500

microRNA set: F2RL3
